Drugs and their targets in the Therapeutic Target Database (DSigDB)
Organism: Homo sapiens

AdoC(beta-Ala)2AlaArg6: inhibitor of PRKAR1A, PRKAR2B
1,2-dioctanoyl-sn-glycerol: inhibitor of PRKCA
Verbascoside: inhibitor of PRKCA
Plantainoside D: inhibitor of PRKCA
Calceolarioside B: inhibitor of PRKCA
Forsythiaside: inhibitor of PRKCA
Calceolarioside A: inhibitor of PRKCA
CHEMBL494361: inhibitor of PRKCA, PRKCD
CHEMBL523053: inhibitor of PRKCA, PRKCD
Ruboxistaurin: inhibitor of PRKCB, DHFR, PDF; drug s of PRKCB
2-Aminoethyl dihydrogen phosphate: inhibitor of PRKCB
Punicafolin: inhibitor of PRKCB, PRKCA
CHEMBL183310: inhibitor of PRKCB, PRKCA
UNII-R1SIA15KZ1: multitarget of PRKCB, PRKCQ, PRKCA; inhibitor of PRKCB, PRKCQ, PRKCA; drug s of PRKCB, PRKCQ, PRKCA
Indolactum: inhibitor of PRKCD
BRYOSTATIN: inhibitor of PRKCD
Phorbol-13-acetate: inhibitor of PRKCD
KAI-9803: inhibitor of PRKCD; drug s of PRKCD
Ingenol-3-bezoate: inhibitor of PRKCD
thymeleatoxin: inhibitor of PRKCD
Phorbol 12,13-dibutyrate: inhibitor of PRKCD
AD 198: activator of PRKCD
BMS-875944: drug s of PRKCD
Phorbol-12-myristate: activator of PRKCE
Bryostatin 1: activator of PRKCE
Dioctanoylglycerol: inhibitor of PRKCG
Midostaurin: multitarget of PRKCG, FLT3; inhibitor of PRKCG, FLT3; drug s of PRKCG, FLT3
4-cyclopentyliden(4-hydroxyphenyl)methylphenol: inhibitor of PRKCG, PRKCB, PRKCA
Cercosporamide: inhibitor of PRKCG, PRKCB, PRKCA
CHEMBL576232: inhibitor of PRKCQ
CHEMBL578348: inhibitor of PRKCQ
CHEMBL568973: inhibitor of PRKCQ
CHEMBL579201: inhibitor of PRKCQ
CHEMBL198944: inhibitor of PRKDC
CHEMBL200567: inhibitor of PRKDC
CHEMBL95298: inhibitor of PRKDC
CHEMBL197284: inhibitor of PRKDC
CHEMBL225608: inhibitor of PRKDC
CHEMBL319261: inhibitor of PRKDC
CHEMBL369990: inhibitor of PRKDC
